Set: cytoplasmic side of lysosomal membrane
Species: Homo sapiens
Database: Harmonizome dataset GO Cellular Component Annotations 2025
Link: http://amigo.geneontology.org/amigo/term/GO:0098574
Set type: cellular component
Association: gene-cellular component associations from curated gene annotations
Measurement: association by literature curation

Genes (13):
- BLOC1S1 (biogenesis of lysosomal organelles complex 1 subunit 1)
- BLOC1S2 (biogenesis of lysosomal organelles complex 1 subunit 2)
- BORCS5 (BLOC-1 related complex subunit 5)
- BORCS6 (BLOC-1 related complex subunit 6)
- BORCS7 (BLOC-1 related complex subunit 7)
- BORCS8 (BLOC-1 related complex subunit 8)
- CDIP1 (cell death inducing p53 target 1)
- EEF1A1 (eukaryotic translation elongation factor 1 alpha 1)
- EEF1A2 (eukaryotic translation elongation factor 1 alpha 2)
- KXD1 (KxDL motif containing 1)
- LITAF (lipopolysaccharide induced TNF factor)
- LITAFD (LITAF domain containing)
- SNAPIN (SNAP associated protein)
